Pancreas Male 50-59
Homo sapiens, Enrichr library GTEx Tissues V8 2023

Set type: genes expressed above or below average in a tissue or tissue sample
Resource: https://gtexportal.org/home/

Up-regulated or higher (100):
AMY1A, AMY1B, AMY1C, AMY2A, AMY2B, ANXA4, AQP12A, AQP12B, AQP8, BHLHA15, CEL, CELA2A, CELA2B, CELA3A, CELA3B, CFTR, CHST4, CLDN10, CLPS, CLPSL2, CPA1, CPA2, CPB1, CTRB1, CTRB2,
CTRC, CTRL, CUZD1, EPB41L4B, ERICH5, ERO1B, ERP27, FAM3B, FBXW12, FKBP11, G6PC2, GATM, GCG, GLP1R, GNMT, GP2, GPR119, GRPR, GUCA1C, HOMER2, IAPP, IL22RA1, INS, KCNK16, KIRREL2,
KLK1, LENG9, LGALS2, LHFPL5, MNX1, NEURL3, NPHS1, NR5A2, ONECUT1, OR10G4, OR4D5, OR6M1, OR8D4, P4HB, PDIA2, PDX1, PGGHG, PKHD1, PLA2G1B, PNLIP, PNLIPRP1, PNLIPRP2, PRDX4, PRSS1, PRSS2,
PRSS3, PTF1A, RBPJL, REG1A, REG1B, REG3G, RNF186, RRBP1, SCTR, SEL1L, SERPINI2, SLC30A2, SLC30A8, SLC38A5, SLC39A5, SLC43A1, SLC4A4, SPINK1, SYCN, TECPR1, TMED6, TMEM97, TPST2, TRPV6, XBP1
